Laurence-Moon syndrome
Xenopus tropicalis, Alliance of Genome Resources disease annotations

A syndrome characterized by pituitary dysfunction, childhood onset ataxia, peripheral neuropathy, spastic paraplegia, and chorioretinopathy that has material basis in homozygous or compound heterozygous mutation in the PNPLA6 gene on chromosome 19p13.2.

Identifier: DOID:1930
Synonyms: LNMS
Parent terms: is a autosomal recessive disease; is a hypothalamic disease; is a syndrome; is a Multiple Abnormalities
Evidence codes: IEA electronic annotation

Associated genes (1):
- pnpla6 (patatin like phospholipase domain containing 6): implicated via orthology, IEA based on PNPLA6 (Hsa)
